Transcription factor: SKOR1 (SKI family transcriptional corepressor 1)
Species: Homo sapiens
Database: ChEA3 tissue library, circulatory
Content: genes co-expressed with the factor in samples of this tissue

Co-expressed genes (300):
PAQR6, ARHGAP33, KPTN, TMEM86B, C1QTNF12, TTC9B, VARS2, BRAT1, RHBDD2, ARHGAP39, COL11A2, TELO2, CNPPD1, LRFN1, NRG2, GNMT, PRR22, ATXN7L2, ARMC7, SLC25A39, WASH7P, RHOV, GNRH2, CEP131, FAM229A,
DUS1L, HCN3, ABCC6P2, UBALD1, WRAP73, TMUB1, GPATCH3, TSSK3, C1orf159, SPOUT1, PPP1R16A, SLC16A5, MIIP, INTS11, ZNF408, CDK11B, DTNBP1, STK11IP, DMAP1, ADM5, TAF6L, MRPL38, DNAAF3, DECR2, BSG,
CIB2, HOXB9, FBXO17, ADAT3, FO538757.1, CDK3, RCE1, SYNGR2, CLUH, FBXL6, ZNF335, PELP1, CXXC1, ELFN2, PYGO2, ATP6V0E2, RNPS1, ACD, USF2, RNF126, TBC1D25, AMIGO3, AGRN, SNRNP70, TSNARE1,
RP4-669L17.8, SLC66A1, KLHL17, ADRM1, NOC4L, RALY, ASIC3, F12, UCN, FAM156B, UBTF, TSEN54, ARF5, UCK1, CCDC22, TAFAZZIN, PRICKLE3, GFER, GET4, HMG20B, CHMP1A, KLHDC4, CIZ1, STARD3, CNTROB,
DNTTIP1, H1-10, TRIP10, SMARCB1, MTG2, RHOT2, CCHCR1, SIRT7, DND1, TEX14BP, CCDC17, POLR2E, FAHD2CP, EMC9, DDX51, ATG4B, LPAR2, UCKL1, TAF6, BCL2L12, NELFB, CCDC106, GRK2, RBM42, DGCR6L,
GPR137, CRTC2, CMTM3, ZNF837, SNORC, SMKR1, PRPF6, GLI4, RUSC1, SNX8, PRKAB1, RASSF7, TMEM201, ZNF628, WDR59, GALNS, PKP3, TENT5B, TAB1, CELSR2, SLC66A2, GALR2, C19orf33, MRPL4, RPL8,
YJU2, RAPGEFL1, DNAI1, CORT, C19orf48P, VPS28, CCDC137, RPUSD1, ISYNA1, ATP5F1D, RP4-583P15.15, PPFIA3, RNF220, ZBTB48, FAM209A, KHDC1L, RBM38, C6orf136, DOHH, RNF166, LHB, DDX28, SAMD10, KIFC2, ZNF777,
RAB19, MLST8, SMYD5, HSPBP1, KAT2A, SAC3D1, ZSCAN21, DHX34, ZNF707, GAS2L1, CROCC, FAM110A, ZNF598, NDOR1, EBI3, NSMF, PAFAH1B3, GRIN2C, SH3GL1P3, MAD2L2, GUSB, PAXX, TIGD3, CDC42BPG, TRMT61A,
RIBC1, MROH6, ZNF212, CNFN, RECQL4, CLASRP, SH3GLB2, ANAPC2, KATNB1, PEX14, RHOF, MRPS2, SLC45A1, COMTD1, PIGT, EXOC3, UBE2J2, PUF60, DRC10, ASB13, DHRS13, MRGBP, GTPBP3, SPATA2L, FPGS,
MRPL12, CNIH2, STRA13, FAM222A, R3HDM4, IRF3, ASPRV1, PEX16, C1GALT1C1L, TMEM222, CD70, WASH3P, ENKD1, RPS2, TONSL, TKFC, ZGPAT, HMCES, AC004556.1, CYREN, H2AB1, LRRC14, ADCK5, PRKRIP1, TBC1D17,
PSCA, FAM174C, ZNF787, SYS1-DBNDD2, DDR1, LAGE3, MCAT, RPS6KA1, SLC2A4RG, WASHC1, AC002985.3, FAHD2B, NOB1, PRPF19, LMNTD2, ADISSP, MATN4, AC004985.12, MYEOV, REEP4, SLC4A2, FIZ1, PPM1J, NELFCD, CCDC116,
CLCN7, C10orf55, OGFR, CLYBL, ALDH4A1, MEN1, DKKL1, UNC5A, CATSPERQ, SH2B2, PDF, GPKOW, LKAAEAR1, SLC39A3, CNOT3, ZNF512B, CDT1, PKMYT1, AKR7A3, GSK3A, RP1-34B20.4, GLTPD2, PEMT, RHOD, C19orf47
